familial partial lipodystrophy type 2
Homo sapiens, Alliance of Genome Resources disease annotations

A familial partial lipodystrophy characterized by autosomal dominant inheritance of loss of subcutaneous fat from the limbs and trunk that has material basis in mutation in the LMNA gene on chromosome 1q21.

Identifier: DOID:0070202
Synonyms: Dunnigan syndrome; familial lipodystrophy of limbs and lower trunk; familial partial lipodystrophy Dunnigan type; FPLD2; partial lipodystrophy, Dunnigan
Parent terms: is a familial partial lipodystrophy; is a autosomal dominant disease; is a Laminopathies
Evidence codes: IAGP association of genotype and phenotype; IEA electronic annotation

Associated genes (3):
- LMNB1 (lamin B1): implicated via orthology, IEA based on LamC (Dme)
- LMNB2 (lamin B2): implicated via orthology, IEA based on LamC (Dme)
- LMNA (lamin A/C): implicated via orthology, IEA based on LamC (Dme) | implicated, IAGP
